# MP_HEMOCHROMATOSIS

Organism: Mus musculus
Source: MSigDB 2026.2.Mm, Mammalian Phenotype Ontology

disorder due to the deposition of hemosiderin in the parenchymal cells, causing tissue damage and dysfunction of the liver, pancreas, heart, and pituitary

Members (7):
Hfe, Slc40a1, Cp, Hjv, Trf, Tfr2, B2m

Exact source: MP:0005638
